# adult serotonergic PMPD neuron

Organism: Drosophila melanogaster
Source: Alliance of Genome Resources curated wild-type expression

Adult serotonergic neuron whose cell body is located in the dorsal posterior medial protocerebrum (Pooryasin and Fiala, 2015). There are two to three neurons in this cluster (Giang et al., 2011; Pooryasin and Fiala, 2015).

Genes expressed here (3):
- ple (pale): (adult stage, in situ reporter) PMID:27936023
- SerT (Serotonin transporter): (adult stage, RNA in situ) PMID:21314480
- Trhn (Tryptophan hydroxylase neuronal): (adult stage, in situ reporter) PMID:27936023

Identifier: FBbt:00110955
Synonyms: 5-HTPMPD; adult serotonergic posterior medial protocerebrum, dorsal neuron; adult serotonergic SP1 neuron; adult serotonergic superior protocerebrum 1 neuron
Parent terms: is a serotonergic SP1 neuron; is a adult serotonergic PMP neuron; part of adult brain
